Gene list: BL2265 (DOCK9)
Species: Homo sapiens
Database: Harmonizome dataset NURSA Protein Complexes
Set type: protein complex
Association: protein-protein complex associations by identification of protein in complex recovered using IP-MS
Measurement: protein complex by immuno-precipitation followed by mass spectrometry

Genes (123):
DYNLL2 FHL3 GTF2IRD2B DHX15 PUF60 B3GLCT ANXA2 RBBP4 TARDBP HNRNPU ATP5F1A SNRPE RAVER1 DDX5 PRDX1 TUBB2A GNGT1 SF3B3 HSP90AB1 GIGYF2 IGFBP3 NEU1 KIFC1 HNRNPK HSPB1
ANKRD17 SHANK3 DNM2 ACTG2 EEF1A1 GTF2I HSPA1B TXN DSP HSP90AA1 TOP2A NPM1 RUVBL1 RAB33B CCAR2 CNOT11 PCBP2 DDX17 S100A13 DCD NUMA1 CTDP1 RAD51 HSPA2 HSPA1L
JAKMIP2 RPRD2 ZC3H18 REV1 EEF1A2 CCT8 IQGAP1 FAT1 ANKRA2 PPP1CB CCT5 PTBP2 FLNA MKI67 HSPA6 EIF4A2 CDON XRCC6 PCBP1 HDHD5 CLASP1 RIF1 MIDEAS DDX39A TRIM21
ZC3H14 HSPA5 DNAJB4 ACTL6A PARP1 HSPA8 RBMX SEPTIN9 RFC4 TEDC1 LMNA ACTG1 KHDRBS1 PTBP1 EIF4A3 RACGAP1 LYZ COPZ1 HCFC1 NDRG1 MSH6 SMDT1 CLASP2 ELOB ANLN
MATR3 C4B PRPF31 KPNB1 RFXAP TUBA3E TUBB7P NFRKB GTF2IRD1 KIF4B ADAMTS1 PCMT1 TUBB HNRNPM SLC4A1AP GIT1 LMNB2 RUVBL2 TUBB6 RFX7 MAD1L1 TUBB4B STARD9
